Term: nucleus
Species: Homo sapiens
Database: COMPARTMENTS (Jensen lab), experiments channel; confidence from 1 to 5
Description: A membrane-bounded organelle of eukaryotic cells in which chromosomes are housed and replicated. In most cells, the nucleus contains all of the cell's chromosomes except the organellar chromosomes, and is the site of RNA synthesis and processing. In some species, or in specialized cell types, RNA metabolism or DNA replication may be absent.
Identifier: GO:0005634
Synonyms: cell nucleus
Parent terms: is a intracellular membrane-bounded organelle
Child terms with annotated genes: nuclear envelope (243); nuclear lumen (1297)
Aspect: cellular component
Further genes annotated only to more specific terms: 1183

Genes annotated directly: confidence 2, HPA (2942):
UBXN1, TOMM40, SF1, TNPO1, ATAD2, SP3, POMP, OGT, PRKAB1, MED14, DUSP6, INTS6, ACOX1, ZNF20, ARHGAP42, TFEC, MED4, GGA1, SEC61A1, UBAP2L, NTAQ1, RTKN, ZNF674, ZHX2, EIF3B,
SNRNP40, PRPSAP2, BRD9, GOLPH3, SPINDOC, LARP1B, CSNK2A1, PAXIP1, PLXNA1, C7orf25, SOX8, TYW1, UBR5, POLR3C, ZNF821, POTEF, IGF2, INTS13, INTS1, FANK1, ZNF446, UHRF2, BCL7C, SCP2, PCMTD1,
LRRC17, SETDB1, AKIP1, ZMYM4, SPATA20, SLC66A2, TRMT44, WDR81, CBX5, PPWD1, PHF20, HAUS6, ASPRV1, CBX8, POLR2B, HMG20B, EED, NCAPG2, ECI1, AK1, CCDC174, NUDT15, OLFML2B, CNP, ATAD2B,
PRG4, PTPN23, CBX2, ERCC3, TIMM50, PSPC1, PHF5A, ANXA11, MED18, POLE, RGS3, TENT4A, DSCAM, LTA4H, KDM6B, TRPM4, IFT54, CARS2, NSUN3, SH3BGRL2, PRDM10, CIAO2B, CUL1, DYNC2H1, TAF8,
OSBP, SLC9A1, SLC4A3, CENPQ, RIMKLB, TCF7L2, ASRGL1, MSH6, RASGRF1, TRABD, EVX2, CREG2, IL17RD, OSBPL11, POTEE, TOX2, CAPN14, PKIG, NOSIP, ACOT9, CBLN3, VHL, UBR2, FOS, HDGFL3,
FANCM, CATSPER2, MBTD1, LMX1A, PHGDH, FAM107B, TSHZ2, ANKRD49, PTPDC1, TTC12, CD55, PTPN14, SNRPA, DKK1, BMAL1, XPOT, MED29, ZNF776, IRF4, DMTF1, AASDHPPT, CASP2, ZC3H11A, UMAD1, ARHGAP40,
WIPF2, COPRS, ALG8, ZNF574, TENT5A, METAP1, HSPA4, PDIK1L, SHFL, NELFCD, SMAD3, GTF2A1, CANT1, SNRNP48, CCND2, H3-4, HNRNPD, UBE2Q1, SP4, GARS1, AP3B1, EML1, ZBTB14, MAPK1, CLNS1A,
TENM3, SPAG17, GTSF1, TMEM87A, PRAMEF12, CCNJL, SMNDC1, POLR3H, NUDT2, NENF, PAK1IP1, UBXN7, ZNF526, SENP6, PRP4K, PRTFDC1, ANKRD16, BCCIP, IKZF5, LRRC2, MFSD12, NCOA7, BAG1, ARNT, DEPDC1B,
AGA, CAP2, DFFA, TRIM21, GTF2E2, PDHB, UGT8, ZNF551, ACD, TRMT10B, GPR132, CDCA2, EIF4EBP1, XPC, XPA, SLITRK5, MAGI1, ACADS, UBQLN1, SNIP1, ZNF629, MYG1, C5orf24, RNASEH2A, TATDN1,
MCM5, MAP3K2, RAPGEF2, CHD7, SLC37A1, DYRK2, PTK2B, PHC3, STAU2, ARL2BP, TTC3, MT3, FOXP1, RFC3, S100A2, ZNF543, DMP1, NR2C2AP, MLLT1, NTAN1, LAS1L, ZNF707, BRCA2, MBD4, UBL7,
ITPRID1, ERBIN, POLD1, DLC1, FBXO3, ZNF577, FBXL3, QTRT2, RASGEF1B, DHX15, RIMOC1, ASB9, DHDH, ATXN7-2, CHM, TIPARP, ASPDH, CWF19L2, CGNL1, U2AF1L4, FBXO28, ATG14, BPTF, RBM22, CC2D1B,
ISL1, LRRC41, ALYREF, CDC42SE2, ZSCAN30, FAAP24, FASTKD1, MIS18A, N4BP1, DEPTOR, RBM6, IQCB1, HOXC11, KCTD15, UBP1, CCNT2, FLII, PIGX, SIRT1, CTCF, DCUN1D3, DNAJC8, FAM20C, ASS1, HOXB9,
SBNO1, LRRC14, TGM1, PLCB3, MTMR4, TTC32, MYBL1, BTBD8, U2SURP, CYB5R2, TRPM1, SAFB2, ENY2, STK11, SMAD9, LACC1, HOXA3, ATP5PD, RETREG3, AFF3, RDH14, SH3D19, FBXO33, SEC24C, DIABLO,
TRIP4, AKNAD1, FKBP5, LAPTM4B, SPATA2L, EPC2, CRADD, SGCG, HPSE, SMARCAD1, BLVRB, MAP7D3, HTRA3, ADAMTS6, NDRG2, CELF3, NEIL1, NPDC1, FCF1, GK5, ZNF540, ICAM5, SSBP2, SLC17A9, SLC25A12,
SMARCAL1, CCDC51, MGLL, STRN3, KNL1, FAM217B, GASK1B, C16orf46, TCF3, POLK, CRIP3, ZNF514, NT5C3A, ESS2, ARHGAP17, CEP350, KCNN3, NUP43, PTBP1, HECTD4, USF1, ZFAND5, PLA2G15, USF2, ZNF717,
PGC, CELF1, LRGUK, PTF1A, IL13RA1, FAM32A, AP3B2, DDX1, BNC2, DECR1, TRIML2, CUEDC2, ZNF202, ARG1, PPIG, KRABD2, CDH17, CCDC181, TFDP1, TP53BP1, RBBP8, PLEKHA1, ADISSP, CERS3, PYY,
CCDC141, SPATA7, COPS7B, HNF1B, NGFR, SNX22, SHROOM3, VWCE, GCAT, SMARCD1, TARDBP, CLK3, FUBP1, CCDC57, MRPL58, RTRAF, PEG3, RCC2, FEM1B, CCSER2, SPR, MED12, ZNF318, SLC25A22, OSGIN1,
ADD3, IBTK, MEAK7, SPATA31F1, CCNC, AFDN, MYOM2, SOX6, SINHCAF, SUGP1, RNF168, KLHL7, FBXL4, TTC21A, SECISBP2L, PFAS, NUP50, TNR, CIART, KCNH1, TBX2, VIL1, MEIS3, SCO2, CGGBP1,
ZNF480, ADAM11, PRMT2, UNC45A, ACRBP, LRBA, CACYBP, SMC3, DUSP3, ZNF304, F13A1, JHY, GPRIN2, DEDD2, C19orf44, POU2F3, AGO4, ILF2, ANK1, PSMC4, ZFP14, IGSF10, NEURL1B, ZNF160, TMEM94,
MGA, MSRB1, DZIP1, SERHL2, IMPDH1, CTHRC1, RAB11FIP2, PLEKHG4B, GPRIN1, CBR3, CDKN2B, SAAL1, RBFOX2, SYVN1, OAS3, ARL3, SEPHS1, ZNF384, ZNF354B, EP400, UBR4, NAT9, TAF5L, ZNF749, SLC4A1AP,
EIF3I, NEO1, ZNF536, RMND5B, SEC11C, P2RY11, WAC, CAMKV, PRDM4, PSMD2, DERA, CWC22, RHPN2, ALX1, RBBP9, WBP4, SASH1, ZNF233, ALKBH3, HMG20A, BBS7, SRRT, DVL2, MORC3, ABTB3,
CSTF3, RNF40, R3HCC1L, ZNF609, ATXN1, ZNF169, MTIF2, ZNF766, C6orf52, HCFC1, RNF187, SENP2, TLR4, GMNN, FOXO3, KIF1C, TXNDC2, GATAD1, STAG2, PIGQ, ELMOD3, KIRREL1, CDYL2, RNPEP, ABTB2,
ZC2HC1C, AVL9, SEC23A, FAM91A1, E2F3, ERAP1, ZNF12, MGST2, PKNOX2, COPS4, ZNF2, FKBP4, STN1, PLRG1, RBM45, ZC3H13, ABL2, UFSP2, GPATCH3, ZNF518B, ZNF608, FAM151A, UPF1, ANGEL1, HIVEP2,
NANS, MTARC2, FSTL3, CASK, ZNF205, LPGAT1, VEZF1, ASH2L, IL31RA, BEGAIN, POLR3B, TARBP1, PNPLA8, DHX40, EID2, WBP11, RBM48, NTMT1, POU4F3, PPM1F, RARS1, VCF1, LYSMD1, NAV2, HOXC10,
DDI2, HDAC2, ASB1, GPX2, ZFAND6, TTC31, IMPA1, PPP4R1, ZNF710, NFIA, EPOP, CEBPG, PAK2, FKBP14, FSIP1, KRT7, FCHSD1, CENPC, POU1F1, UBA7, PSMC1, POGK, TJAP1, E2F4, FBXO44,
MRPS30, STAG1, PUM1, DUSP18, TAF1A, CBX4, SF3B2, NADK, ZNF3, SOCS6, DAZAP1, COA7, SLC7A6OS, TAF1D, FAT3, C1orf216, QNG1, TSPAN8, NAA38, PSMA5, ALOX12, TAB3, WASF1, CDK2AP2, FOXO1,
PRICKLE1, SLC13A4, SSB, NEDD1, KAT6A, TMEM242, TARS2, WRAP53, LYPD1, COQ8B, UEVLD, MRE11, PCNX1, PRPF40B, NFE2, RTN2, BRD1, COPS5, ZNF786, MAGEF1, DDB2, PIN1, UFC1, FOXP3, LRMDA,
RFESD, NAE1, TUBGCP2, HABP4, SNRPD3, IL17D, MYBL2, BICDL1, IL1R2, SAMHD1, MCM6, KLHL18, FUCA2, HPD, TPI1, RNF2, FAM50A, RNF169, MED1, YIPF1, KIAA0319L, RFX7, CDC45, KIFAP3, WDR17,
SALL4, GIMAP8, MNAT1, LAMTOR2, RIMS4, PRSS22, EVC, PUS3, RHPN1, CACNB2, PHLDA1, UBA3, CDC26, HAT1, COL9A3, ERI2, UBE2O, MBD6, TBC1D8, MFAP3, ENG, TBCK, MBD3L1, NEMF, IGSF3,
DUSP10, XRCC6, ID3, CCDC150, SLC22A14, CLEC16A, R3HDM1, DCAF11, ERCC1, NCOA3, STX5, CFAP20, ZNF30, FOSL1, RBM41, CCDC112, MAPK12, RNF141, KCNA10, SIN3A, STAT4, RNF126, FNIP2, RAVER1, NPAS2,
DNAJB14, STXBP1, CCDC85C, SOS2, LIAS, MAPK3, ACAT2, NFE2L3, FBXW7, PXDNL, NAXE, CNPY3, TCEAL1, ZBED1, ILF3, C11orf96, ZNF646, APRT, LCMT1, MYO5B, GTF2H3, ORC3, ALAS1, RASL11A, MBNL1,
MIMS1, PSIP1, CPA4, ZBED5, ZBTB25, S100A11, GPN3, HOXC5, GRB2, NTF3, TRIM66, LRRC10, PACSIN3, GMEB1, VWF, BTNL8, HOXC6, IFT38, MIEN1, ZC3H3, WDR75, TRIM22, SLC12A8, KIF11, SEPTIN2,
CEBPZOS, COPS9, RAD17, MAGEA11, AK9, SENP7, TCF20, DOCK1, PSMB6, PDCL, NRIP1, ZNF32, SYNPO, YBEY, HOXC8, PNN, KPNA2, TMTC1, REC8, ARHGAP22, PYCR3, PMM1, MXD1, SMUG1, TATDN3,
OLFM2, ZNF875, TBC1D12, MSMP, PDLIM5, MEIS2, CFAP276, ELK3, ZNF672, PRDX6, PLPPR2, TFAP2A, DHX8, PACRGL, VWA3B, RBM7, SPRED1, ATOSA, LMTK2, SRSF11, CACFD1, RPS6KB1, ESRP2, ILKAP, TRIT1,
SNRNP200, TPRG1L, SPIDR, RPS6KA2, GLO1, FAM177A1, PARK7, URM1, SCYL3, TGIF2LX, POLN, PGAP6, INTS2, CCNB3, IFT57, PGLS, CKAP4, RGMB, DNAJC17, HNRNPAB, KLF17, RALGPS2, MBD3, COPA, UCHL1,
NSD2, FOXP4, GLIS3, SAGE1, TSPAN17, FAM131B, GPATCH1, PLEKHH1, RARG, ARHGAP28, FOXM1, LIN28A, ZBED4, CCND1, ZNF217, SMC1A, AURKAIP1, TRMT10C, TRMT2B, HEATR5B, REPIN1, PPP1R9A, WASHC4, ZNF512B, SENP8,
MEPCE, TMUB1, SNRNP70, SPOCK2, DCPS, TEP1, PDCD4, TTC24, CHCHD1, HCFC1R1, TNRC6A, CDC20, NECAB1, KLHL8, ZNF655, PTPRA, FOSL2, PPP6R3, CAPN5, HDDC3, PIP4K2B, OGFOD3, ARFGEF1, ZNF614, ALG2,
CGN, USP16, ETAA1, CYSRT1, LRWD1, ZNF618, LRRC42, BARD1, CFAP263, CBARP, PP2D1, RBM39, PPIL3, PRRT3, FAM13C, ANKS3, SMC5, IK, ELMOD1, NAP1L4, STIP1, CUL2, CTPS2, FIGN, UBR1,
NEMP1, PCGF3, MAGEA4, PAPOLA, TIGD6, SPAG5, FURIN, ZSCAN20, TAF1, CASP8, INSYN1, PRKAG2, TSPAN2, MNMIP1, YOD1, ZSCAN9, TNNT1, ZKSCAN1, TGOLN2, ECSIT, DDB1, SELENOK, NFKB1, PAXX, CLOCK,
GPCPD1, EMC10, PRELID2, PPP4R2, TCEANC, NEK4, FASTK, THSD4, ATG16L2, TMEM65, SEPTIN3, ZFC3H1, SYMPK, THOC3, PPP1R3F, FAN1, MACROH2A1, ARHGEF2, MAP3K3, IWS1, PPIL2, IL15, TSHZ3, GALM, ZNF436,
CA6, PABIR2, USP5, GPR34, ACYP2, RADX, NSMCE4A, COPS6, IER2, PGBD1, ALPK2, OSBPL7, LRP5L, CD79B, PHC1, TADA3, UBE4A, RUNX1, PHKA2, PLSCR4, FZR1, GCH1, HMGN3, ABHD12B, LCA5L,
ZNHIT6, ANAPC10, ZNF567, CHMP5, EMC7, SWI5, YAF2, SETD5, RUFY2, H2BW2, ZNF197, RFC1, PDHX, CCDC14, FOXC1, KLHL25, ZNF276, ZNF22, SOX4, RPE, BAG4, BET1L, HOXA2, SLC38A9, UAP1,
CFL2, ZNF213, ZBTB18, IPO8, UBE3A, GATA2, CMPK1, TJP3, FAM168A, CRYZL1, SLC35F6, ELF4, HEATR4, RBM33, TSPAN15, SIX2, H3-3A, PARPBP, CYB5R5, SLC35E2A, HS6ST2, CHID1, DGCR8, DCTPP1, SAMD4A,
MED28, GTF2H1, ZNF426, LAMB1, POLR3F, IFT27, HAVCR2, BOC, STAT3, SFXN5, CPSF7, RBM8A, THAP12, CASKIN2, LCAT, ZNF366, CCAR2, THAP10, ODR4, PGBD5, VPS9D1, ARPC3, RNF112, WBP2, FOXO4,
MMACHC, ENOPH1, EIF2B2, POR, DHRS7, NTRK3, TOX4, ABCG2, IQGAP1, ISM2, EEF1AKMT2, WDR91, ZFTRAF1, MORF4L2, TRIM65, RNF44, TMC5, RFX3, PI3, MRPL21, PRPF3, KLHL17, DNTT, L1CAM, TMEM179B,
BAG2, MED6, ALMS1, TRNAU1AP, RANBP9, IPO7, ZNF277, IMPACT, USP53, MMP15, WTAP, HLTF, MTA3, AKR1A1, URGCP, MARCKSL1, ST7, ZNF24, STX6, NPEPL1, PATZ1, RAF1, HTATSF1, ABITRAM, SETD1B,
PHC2, CIAPIN1, STAC3, NFIX, TCEAL8, FBXO34, PEX10, RUVBL1, SRA1, ATG2B, SMAD7, COX7A2L, PTAFR, SFMBT2, SUGT1, PMS2, AKT3, ADAMTS20, RPRD2, MTMR3, ORAI3, ATG4C, ERICH4, DENND1A, CLPX,
MCMBP, GRB14, ATP6V1C1, NSMCE1, CDKN2C, REST, MRPL34, PRC1, TMEM116, STAC2, FBXO4, LEO1, HSBP1L1, TARBP2, POLE2, UROD, AP2A2, ACY1, WDR77, POLR2C, PDP1, OSBPL1A, PCBP2, MSANTD2, BBX,
EIF4H, RMP64, ANGEL2, AFF4, MYO6, SMAP2, PSMB2, YDJC, CELF2, ROCK2, HLX, ZNF420, ZNF569, SF3B6, ARHGEF3, NCOA5, HNRNPA2B1, MYOD1, ARHGEF10, NARS2, FRAT2, BRCC3, RNPS1, ADIRF, UROS,
KLHL38, GUCD1, MIDEAS, SYTL4, HDIP1, PPP2R5D, TCP1, ITGB3BP, FAM219B, CEBPE, WDR13, ARID2, TNFAIP8, BLMH, WDR5, AAGAB, CDK13, GUK1, KYAT1, EMC4, CDR2, RBM17, ANKRD12, MMS22L, KIAA1328,
ZNF488, RFC5, LFNG, TADA1, WIPI2, OIP5, FAHD1, PDE7B, PRPF6, CTH, RBM10, ELAC2, GBE1, TRPM7, SF3B1, MAST3, DOK4, EPG5, SAP30BP, EIPR1, TAF4, TIPIN, C8orf74, CFAP36, ELF2,
HP1BP3, FRS3, TRIM25, LIMK1, DHX38, ALDOB, SMARCA2, CDA, NCBP3, FST, PKN2, COG3, ERGIC3, RPP25, DSCC1, AXIN2, SLC22A23, RSPH1, INTS11, KPTN, PCNA, RPAP1, NIT1, EIF4EBP2, SIN3B,
FGF3, ZZEF1, SFRP5, MINDY1, SHOC2, RHBDD2, GATA3, GSDMA, NFYB, LAGE3, FZD10, BRD8, NRDC, GARRE1, ZNF830, GPR156, PPP2R5C, HES1, AP5S1, CDK12, SYTL5, SP2, PDXK, SNAP29, SLC2A4RG,
EMP2, RPP25L, TBL1XR1, IDI1, ETHE1, ABCG1, UNC13B, ABCA1, PRPF8, NSL1, RAD23A, NKX3-2, PRR33, UPP1, ME1, TRIB1, BAIAP2, NR1H3, PIGR, RBM25, PYGO1, FUBP3, HOXA9, N4BP3, NUDT22,
LYST, PHYHD1, FAM135A, NKAP, KLF5, ARHGAP10, CCDC61, MORN3, STAM2, CDK19, GLRX3, BICD2, TRAPPC9, EARS2, GPATCH8, HOXD11, NBN, IQCK, U2AF1, MAPK7, PCOLCE, ADAM12, POLH, NQO2, UFL1,
MTMR10, PEAR1, ZFPM1, LENG8, DPPA2, KIF3B, QSER1, SUPT3H, POLR3G, MYH11, TSEN2, TTC9C, ARID3B, IVD, EAF1, SELENOT, DPY30, SERTAD1, EFNB3, ALKBH8, SYNRG, NBEAL1, FANCD2, OTUD6B, IPMK,
HIBADH, RHBDL1, SLC39A10, CDYL, TRMO, TSLIG3B, EGR1, FAM120C, ZNF174, TRERF1, ATG7, TRPS1, CRTC3, ZBTB44, KPNA1, CHERP, BDH1, ZHX3, LRRC20, FAAP100, FOXS1, DGKI, TTLL9, BCL10, NABP2,
COG6, SDCBP, GADL1, NR5A2, DCAF4, ANAPC2, GRHL1, KLF4, ERG, CUL7, ZBTB7B, KDM5A, DDX41, THOC5, E4F1, BDP1, CSRNP1, FAM222A, PRMT7, PAPOLG, PIGL, CLCN7, ANKRD39, OLFML3, TPBG,
PSME3, DTX3L, ZNF207, PSMB7, CAND1, SHISA2, BRPF3, KPNA6, PTPRO, DNAJC7, MEN1, AHI1, UNC5C, DCTN4, TAF7L, NDUFB5, KMT5C, RBL1, SATB2, PSAP, CDC14A, BBS4, ENTREP3, ZNF470, SIX4,
ANKRD29, TIMMDC1, SELENOM, ZBTB20, ZNF75A, RGS14, LARP7, CATSPERZ, SMS, CACNA2D3, WDR25, SZRD1, ZDHHC16, NR2C1, DTL, TMEM150A, FOXK2, IRX1, THAP11, ZNF484, N4BP2, CHEK2, TRRAP, NR4A2, WT1,
WDR26, PKP1, SFSWAP, RPUSD1, ASPN, NR1D2, ICE2, SLC16A3, TBX19, CFAP68, PSME1, DUSP22, TNIP2, BPNT1, PDZRN3, ZBTB34, PSMD4, YWHAH, GABPB2, PDE1C, RNF208, SUPT6H, DUSP4, SORBS2, NXF3,
CENPV, ZMYM3, PYGO2, CHPF2, SLC15A4, MRTFA, LAT, RAD9A, CBX3, LRRC8A, STX2, RPTOR, IMPA2, KATNIP, INIP, GARIN1A, KCMF1, ZNF695, DMAC2, ATP6V1E1, PTDSS2, ZFP69, NFRKB, CCNDBP1, VSIR,
ATP8B3, ACTL6A, KLRB1, ZBTB5, RGS7, MIDN, CDC42BPA, RTCA, PSMD13, COASY, EZH2, CGRRF1, NELFB, PEX39, ZNF521, SMAD4, BTBD9, RTL5, RILPL1, KCNMB3, CWF19L1, WDR83, SAMD11, LGALS1, PTK6,
CABIN1, CDCA5, RAB1A, ZCCHC8, DDX43, PDIA5, OAS2, RNMT, PARP1, HNF1A, HSPA6, MAN2C1, MYO1D, STARD9, MPP3, FAM149B1, HHIP, RTL6, EPHA6, MCM3, FBXO38, KIAA0513, FNDC7, CHAF1B, PAK5,
LYRM1, IGFALS, SKIDA1, ELL2, ZNF75D, RGL1, HSF1, NR1H4, ANK2, MATR3-2, WAS, HROB, KIF17, DEPDC1, MTRR, BUD13, PAIP1, CAPNS1, SDK2, IRF1, ARMC12, AFG2B, ACLY, PDK2, SMARCB1,
PUF60, MED15, NHSL1, SRRM2, BICC1, MAN2B1, DNTTIP1, HNRNPDL, PHPT1, CARM1, CTNNBL1, GGNBP2, N4BP2L2, POU2F1, MAMDC4, AKAP7, MORN2, RUNX2, GSTZ1, FBXO22, ACSL1, POTEJ, ITGA2B, CASP1, C8orf33,
CRYBG1, RRAS2, SFT2D1, SLC71A2, DUSP14, ZNF638, HDAC6, CSE1L, SPRTN, ATP6V1A, TDG, DOCK2, FERMT3, MKX, DZIP1L, GRHPR, ZNF280D, PPM1M, SRI, CASP3, CYP4V2, UQCC5, NTSR1, RPS6KL1, MAP2K3,
PSEN2, NALCN, PLK4, FADD, WEE2, ALKBH2, TCEA3, RPA1, MASP2, GLRX2, EXO5, PHF23, PTPA, PTGR3, NR2C2, CENPF, LIG1, GARIN2, PDE8B, METTL16, ARMCX5, LRRC39, RTCB, TCEAL9, CHD8,
FAXC, TRIM56, TFEB, DDX17, FN3KRP, PHYKPL, ADCK1, ID2, CREB3L4, FBXO43, ZNF592, GINS3, CDC123, MFSD11, ATF5, KHDRBS3, PKNOX1, PLCXD2, SGTA, DNAJC14, RNF216, SCRIB, RACGAP1, AKAP17A, ABI2,
MLF2, PNPLA4, NCOR1, CCDC9B, DSE, RFX1, ERI3, CSTF2T, ECD, CARD8, ATP6V1D, ARMC3, RGS10, NIPAL3, SGO1, TRANK1, POLA1, GDPD3, UQCC1, SOX2, RNPC3, KCTD9, SNRPB2, TP63, SHANK1,
AMZ2, IRF8, TALDO1, RFXANK, OBSCN, KIF26A, SBF2, TPX2, DCP2, USP13, SETD4, FAM53A, CCNG1, HTT, RBM3, FBRS, WDHD1, ATP10D, SHQ1, SOCS4, MYSM1, RBFOX3, YTHDC1, CCDC97, ACHE,
RANBP3L, NOL4L, DHPS, PGM3, MAP7D2, RAPGEF1, RNF41, GCC2, POLR3A, CCNI, TAS2R42, HDAC5, ZBTB11, SKIC8, TAF9B, BLTP3A, RALBP1, SNRNP25, GEMIN8, KDM1A, GTF2IRD1, PRR14, PAX8, POLA2, CDC25C,
ILRUN, DHODH, THOC2, ADAT1, CCDC91, PAX6, TASOR, NRDE2, GOLGA3, TAPT1, TFAP2B, IFI44, RCC1, POGLUT2, PLPP6, OLIG3, ZNF281, NEK8, ARHGAP23, TP53, CDC6, TEAD1, FAM219A, SLC25A30, TESMIN,
KANSL1, ANKRD50, PHF7, FBXL9P, TADA2B, R3HDM2, SNRNP27, FZD3, BOLA1, POLR1D, JADE2, ANO2, POGZ, NXPE3, SMAD5, ZSCAN2, ZNF789, EVA1C, C4orf46, UPF3A, TC2N, ADAR, APEX1, ALDH3A1, GALNT11,
ADGB, SRGAP2, CIAO1, ENTREP2, TRAF3, PNISR, PALM3, RNF7, SH2B3, SETD9, COG2, UCHL3, COMMD5, SZT2, CTSA, STYX, B4GALNT4, AGGF1, PGF, SNX20, CERT1, ICE1, UBXN10, BCORL1, FIRRM,
ITGA7, LYPD5, SIAE, GAREM1, GLB1L2, RNF181, ETS1, TP73, RAD50, TOE1, RABL3, OGFR, NUP37, VPS28, CAD, SEC14L1, H1-0, DNAJB4, CDK6, HEXIM2, LEF1, CLASRP, FBXL6, IGSF23, DCT,
BLZF1, ATOX1, HSP90AA1, SIAH2, ZFP28, RIPK1, SMTNL2, NUDT19, IGDCC4, ZMYND15, VRK1, ZNF628, INKA2, ZNF451, UBA2, ARRB1, PSKH1, ARID1B, CMPK2, CNTD1, DSTYK, ZFR2, SRSF3, ZNHIT3, PASD1,
ZNF529, PML, SNRPA1, POLR2A, CEP164, TEX2, GALNT16, COPS8, RSPH4A, PPRC1, CCDC126, HS6ST1, ZNF44, BMP2K, CDK17, MRTFB, ZNF367, RNF26, BOD1L1, SP140L, NFS1, HDAC4, SHLD2, RNF38, DYNLT1,
TYW2, NPAS3, KDR, ZBTB26, ZNF462, PDZK1, ANKRD42, ZNF891, ZNF671, HUWE1, A2M, ANKRD11, SCN4A, IRF2BP2, BORCS7, GPI, ARB2A, RNGTT, MIOX, HADH, TONSL, CCT8, SRGAP1, DHX34, IFRD2,
MAPRE2, EHF, INTS8, INHBB, ABCC9, PMS1, MRPL18, STPG1, GOLPH3L, NFYC, SF3B5, GINS2, CREBBP, POLR2G, KRABD5, NDUFB6, TTC33, NR2F1, MLLT10, OAF, TGIF2, EIF4A3, PCDHB2, CAPN10, PCNP,
ELK4, ZMYM2, RB1, MS4A8, MNS1, SLC12A1, IRF2BP1, SGMS1, ADRM1, SRPK2, TESK2, PSRC1, SH3RF3, MIIP, FUS, USP21, ZNF235, CEP126, WDR18, TOR1B, MT-CO3, JUNB, CLK2, UBE3B, MYF5,
TERF2, ZNHIT2, DEAF1, ZFP36L1, DPCD, SGSM2, YJU2, ABRACL, TXLNA, EHMT1, PRICKLE4, ATRX, CPSF6, UQCC3, C3orf52, KAT7, MUL1, NAB2, REXO1, NUP42, RSBN1, SREK1, HYCC2, SIPA1L3, HIC2,
SLC29A2, CFLAR, COLGALT2, MTERF3, BCL7B, RAI1, ERCC5, IPO5, SKIC3, JPH1, GALNT6, CCDC62, NSMF, GANC, ATF1, LRRC75A, SMARCE1, STK40, SYAP1, LRRC61, MIF, SMARCD3, CHD1L, SLC29A1, KLHDC10,
SUSD1, EFTUD2, HDAC3, ARHGAP29, PLN, BUB1, TAF7, CHMP7, ZRANB1, THAP2, MYH7, STRAP, ODC1, CCDC83, PRKAA1, CEBPB, CHD4, PPP1R2, TSPYL4, FHIP2B, ASPSCR1, TIGD4, PER2, KCTD20, LDB1,
ZMAT2, CEP70, TEX15, DNAJB1, CCDC22, SUSD6, FABP7, DPH3, PPP4R3A, ARMC8, TSTD2, RFC2, ZMAT1, ANAPC7, GPR61, FAM20B, FNBP4, PLAGL2, CXXC5, PFDN2, RANBP3, EDC3, MCM9, ZNF83, MIER2,
TRIM42, NFKB2, CDK9, DNMT3B, CHEK1, WRAP73, DNPH1, NKTR, MOSPD1, ZMAT5, TGIF1, MPI, GRAP2, BTBD6, INTS10, RCC1L, PITPNC1, LCORL, ERGIC1, ACBD5, MPHOSPH8, AP3D1, RNF166, LOXL2, AHR,
STK4, KDM3B, MICAL1, ZNF641, PICK1, SCARF2, DNAJB6, NTN1, XPO6, PALM, PURB, TRAPPC11, FCHO1, TEX35, SLU7, GINS4, ATG4A, WDR90, WDR55, FYTTD1, EIF2AK1, CCDC102A, FERMT1, SECISBP2, CXADR,
MECP2, VPS54, BAZ2A, TDRKH, ZNF677, SPEN, TBX3, MYRF, MTF1, DEF8, TBP, TMEM39A, ZNHIT1, SOX13, CACTIN, ZEB1, ADD1, RSAD1, PPP1R26, ESPL1, FANCE, RHOBTB1, POLDIP3, ZNF280A, RELT,
NCBP1, POLD2, YEATS2, MYO1C, CMTM1, ENTPD8, EEA1, ZBTB8A, ZNF267, NIBAN2, ZNF438, PHLDB1, CEP162, TMEM184C, TRIM33, MYEF2, RNF145, STAMBP, KY, CAPZB, C1orf226, COPS7A, DCAF15, ADAM10, HOXD3,
DUSP16, SRSF1, CEP63, FANCI, ZBTB10, MASTL, NMRK1, MLKL, CDC27, ACOD1, ZNF589, TMEM267, MTFR1L, TMEM154, LRRC45, ANKRD23, HMGCS1, APOL6, CHGA, MRPL10, GSK3B, TSSC4, CASD1, WRN, CTDP1,
ZBTB33, KIFC2, FAM161B, TLE5, PRKD2, CCNK, SMN2, IKBKE, CCDC25, HSF2BP, BMF, FBXO5, PTPN4, BAP1, CFAP45, TIMM21, SMDT1, POLR3GL, VCF2, RCOR1, RRAGC, BICRAL, COMMD2, RELB, A1CF,
ZNF250, PODXL, CKAP2L, AKAP8, AUP1, ELFN2, LAP3, ZNF527, MYADM, MAX, PSMC3, CDIPT, FYN, SFMBT1, RCSD1, SKAP2, MDFI, METTL17, FAM216A, NYAP2, DAZL, ZNF382, FIBP, PLAA, C3orf62,
TRIM14, PSMC6, ITFG1, DLST, ACIN1, LIN9, TUT7, DHRS7B, KIF23, FAM117A, SCO1, PCGF1, PGAP4, THOC7, RBFOX1, CITED2, AP5Z1, ZMIZ2, CHTF18, RBM19, MYH6, ZC3H12A, FHIP2A, CPSF2, ASTN2,
BICRA, CAPN7, MBTPS2, EXOC3, GLYR1, RPGRIP1L, RGS9, SAP130, DBR1, ADI1, BRMS1L, CAPN15, NEK7, PGGT1B, TM2D3, LIFR, CLMP, SNX27, ZDHHC7, RAMP1, RPP40, ZC3H4, TOMM34, MAP4K1, ZNF544,
TRIB3, TSLIG1, SAE1, ESR2, CSTF2, ARAP2, IFT25, CCDC107, TCP11L2, NAALAD2, PSMA1, MEAF6, SF3A3, YIPF3, BHLHE40, MFSD8, SLC35F1, STXBP4, LRRC27, ASZ1, KLHDC3, TFE3, OVOL2, GFOD1, EVI5L,
CALHM3, TSNAX, DNMT1, FAM193B, ACSS2, BAHD1, GOLGA4, LHPP, PRR7, CHML, PTRHD1, PHF12, SOX17, DGKZ, KLHDC9, APAF1, PCYOX1L, MYO18B, ZC3H14, CD2BP2, RNASEH2B, TTC5, AKR1B1, POLR3E, RMND5A,
SRPK1, ZNF701, RPIA, SLC4A2, USP24, CNOT12, BAG6, RPL3, BNIP3L, TTC4, RAI14, EEF1AKMT3, BCL6, LSM10, CDC34, CUL4B, MED20, PNPO, TSHZ1, CIAO2A, MPPE1, TIAM2, SELP, DENND2B, PYURF,
MRTO4, VCP, GABPB1, TUBD1, PCIF1, SEMA3A, SDC3, CDC73, THRSP, PRPF39, NLRP10, MUC3A, SLFN11, SAMD15, DIDO1, SPIRE1, HDAC9, ZNF639, KIAA1191, FAM89A, SEC24B, MCM7, PTGES3, ANKS1A, MSRA,
SYCP2L, CCNG2, CARD19, RNF220, PALS1, MTFR2, SLFN5, TSPAN18, RNF10, ZFHX3, COPS3, XK, AKAP5, CMTR1, MKRN2, ABCA3, UQCC4, THBS2, CIITA, COPE, FLT4, LSM11, GINS1, SORBS3, PQBP1,
POLR2I, BLOC1S6, NUP188, CTDSP2, GSK3A, SRSF4, ZNF134, PRKCD, APLF, TNKS, C1orf52, LTAP1, THG1L, KAZN, ADCY3, CSTPP1, ANKZF1, MED8, NEMP2, CBY2, NUP88, BTRC, TMEM69, STIM2, METTL14,
OMG, PSMD14, AHDC1, DLX5, ARK2C, CCDC159, LRRC8D, PHAF1, NECTIN1, FLOT2, ELP4, NKX6-1, MEIS1, NCOA6, PSMD3, ZNF576, USP22, CPEB4, LITAF, SAMD10, GPR107, NOTCH3, ZNF180, SYN1, GPBP1L1,
EFNB2, UGDH, SNX33, PLAGL1, OTUD7B, ZIC1, C11orf24, IGFBP3, OGFOD2, MAPK14, KDF1, ALDH6A1, KIF22, OPA3, ZBTB21, HECTD2, C9orf40, EIF6, DDIT3, DNAI1, KANSL2, EZH1, BCL9, MGMT, GATD1,
CDKN1C, RBM23, CNOT1, CDC7, ITGAE, MAPK1IP1L, H3C11, SEL1L3, RSRC1, THOC6, SPMIP3, HSF4, N4BP2L1, CCAR1, MYO18A, SYNCRIP, ARL6IP4, HUNK, TTC36, GFOD2, ZNF500, SGK1, ARMCX4, NUP205, SYNPO2L,
GLMN, TMEM51, SMC6, SSH3, UBFD1, SMAGP, METTL26, JDP2, STOX1, BUB3, CYTIP, ELK1, IQCE, XRCC5, EDRF1, ZNF76, NIP7, ARHGAP18, TAX1BP1, CCNH, CD2, RPP14, ZBTB1, FAM222B, ATF4,
EXO1, CSTF1, HOXB13, FGF1, NEBL, SPIRE2, CCDC18, ASF1B, STX12, KIF20B, ARK2N, IL24, PARP10, IDE, FBXL14, MKNK2, EDC4, CLDN2, ERH, TBCB, ARMCX3, R3HDM4, H2AC4, SLC45A3, TM2D1,
ALPK3, ING1, XRCC4, DLX4, TTC13, PM20D2, PIH1D2, ZDHHC15, MVB12A, KDM3A, COX6B2, C1orf21, CENPO, KLK6, AUTS2, DNAAF10, INTS14, CPNE4, ODAD3, ETV3, TAGLN3, STAP1, IL18, C5orf15, KLF9,
LIG4, RRM2B, CTRL, RBBP7, PTBP2, ISG20L2, FAM13B, ZNF566, PFKFB3, UBE2Z, ORC2, EXOSC1, SF3A2, RBM11, ZNF584, PROCR, ZNF394, PEAK1, ARHGEF11, GBA2, GCLM, NR3C1, FAM9B, HSPH1, SAXO6,
NOPCHAP1, GMPPA, NDUFV3, SUFU, CCDC152, ZMYND11, SIM2, UPP2, SDE2, BCL11A, GSTM2, WDR41, ABCB1, TMEM184A, MAML2, CLP1, MAPKAP1, TACO1, MORC4, SMC4, C14orf93, ATF2, EMSY, SIAH1, BRME1,
ZNF619, ZNF79, NPLOC4, C18orf54, ANKRD44, KHDC4, MAFK, UBA1, ABHD2, THAP3, DENND2C, GOLIM4, ZHX1, UBN2, NUP54, SEPHS2, MMS19, DEXI, CCDC106, ASXL2, SCML1, MPP4, CIB2, AAMDC, RNF20,
TDRD3, GTF3C6, ANKRD13C-DT, ITFG2, RANBP17, MPLKIP, ZBTB7A, PWWP2A, LTO1, TERF2IP, CTDSPL2, NMB, ETV7, HECTD3, METTL1, CD22, PCBP1, RAD18, C10orf90, ZFR, CRACD, TRIM35, DACT1, DPF2, OGG1,
C2CD2, OLFML2A, TRAF1, AASDH, LARP1, MINDY2, ELF1, ZNF195, PRKAB2, MTIF3, MAML3, ZCCHC24, CAMK4, COPS2, PCBP4, CDKL3, NRF1, ZSCAN31, ONECUT2, ZUP1, HNRNPH3, FBXO42, ZNF570, NFU1, SLC31A2,
TBKBP1, LPAR1, CDKL5, USP48, KIF13A, PIF1, ZC3HAV1L, MAU2, RBP7, STAT6, ZBED8, TOP2B, GATAD2B, RAD54L, DENND1B, POLD3, ZGLP1, MAP2K6, SPIN3, ATP8B4, TOB1, INA, BLTP1, RGN, BCL9L,
GPATCH2, PSME3IP1, DNHD1, NCOR2, CLDND1, ODAD2, ATN1, WIZ, MCC, UBE2QL1, PLOD1, ZNF613, ARHGEF26, CCDC32, USP28, PUS10, APOL2, CCNE1, LRRC38, CCNL1, HIBCH, L3MBTL2, SH3BP5L, COG5, DNAJC6,
TFIP11, C21orf58, LSR, WWTR1, GLI1, IAH1, KAT5, MRPS24, SH3RF2, CTNND2, CDCA7, TAF5, TTC7B, ZNF341, PSMB5, PTX3, CCSAP, RAD54L2, RPS6KA6, FAM174C, PRDM6, RANGRF, XTBD1, CDH24, ARID5A,
AIP, ZRANB3, MINDY3, ZNF282, RAB11FIP3, VSTM2L, GSDMD, TEAD4, RBM15, POTEI, TNRC18, MFAP1, ZNF8, NSFL1C, STAT1, FLYWCH1, RPUSD2, BCR, LIG3, WDR19, PPP1R42, DBNDD2, SOD1, DACT3, KIDINS220,
PTMA, C19orf47, GNAS, CHD2, UBXN2B, TTI2, GTF2A2, ZNF296, MAZ, PIAS4, CASZ1, LLGL2, LGALSL, SLC19A3, SMG8, PPP3CA, SCAMP2, TMSB4X, SWT1, BCLAF3, TBC1D22B, RABGGTA, PAF1, SGO2, MTO1,
TRIM8, COPZ1, ZDHHC5, CLBA1, RLF, MED11, MAGEC1, SPRYD3, BCL3, ZDBF2, CHMP1A, STYXL1, ZDHHC12, FLYWCH2, HIVEP3, DALRD3, TEX47, GEMIN5, ZNF18, GLI3, UTRN, GORAB, DEPP1, CACUL1, PA2G4,
ABHD8, NR1I3, NEK11, CDC5L, RPS6KA4, HCFC2, ACADVL, TXNRD1, RFC4, ERP29, ZRANB2, GPATCH2L, OLIG2, CCDC175, TFPT, ALDH1B1, ZMYND8

Genes annotated directly: confidence 1, HPA (891):
PIK3R3, CABLES2, KDM6A, COL2A1, KDM7A, RYR2, SIX5, TRIP10, ZNF274, NDUFAF6, EPN2, NAA25, UCK1, ACSF2, RCAN3, PTEN, NES, SVBP, ZNF599, AFAP1L1, TNIK, LGR6, CMTM3, MAB21L4, TMCO6,
FYRD1, PNMA8A, HOXB6, FAM199X, ABCB11, CELSR1, PRIMPOL, RBPMS, RAPH1, ANAPC15, PCGF2, PLEKHO2, FBXL17, QSOX2, PRELID1, NAPRT, DAAM2, NFX1, COP1, ZDHHC23, THEM6, FBXO2, MFSD6, SPAG1, PHLDB3,
PPP1CB, ZNF251, ZFP62, ZNF133, MOSPD3, POGLUT3, NR2E1, MRPL28, CNTNAP1, PTBP3, KIF24, OSBPL10, ADAT2, LNPK, NHSL3, QTRT1, OBI1, PIGG, FOXN2, LINS1, TSC1, PFKFB2, STRN, GRK3, MAST4,
TSEN34, RPLP2, UBOX5, GFRA1, CACNA1G, PHTF2, CHMP6, TEDC1, ANOS1, CMTR2, RUNX1T1, ZNF25, OPHN1, KPNA3, MAEA, SH3BP2, USP38, ANKRA2, NCLN, IL32, PLEKHG4, DNPEP, ZNF606, BEX4, BUD31,
PEA15, ZFP64, PSMA6, POLI, ARID3A, ORC5, B3GALNT2, LRG1, EMC6, ABCB4, ATG13, KIF3A, ELP2, TEX261, LRCH4, BRDT, IMMP2L, HMCES, SAP30L, KCTD1, GLUL, OLR1, ZFP69B, GNAL, NT5C3B,
SACS, TNFRSF13C, PHRF1, TGFB2, VPS37A, TRIAP1, DAP, PRUNE2, PEX19, LRIG2, LCMT2, METTL18, CDKN1A, PCBD1, SLC38A12, POLR3D, CEP57, SDR42E1, ECI2, CDC25B, KPNA4, PTDSS1, NUDT18, PIERCE1, EFCAB13,
PIP5K1A, ATXN3L, ARVCF, ZNF549, SHTN1, ARHGEF12, KLHL23, ALKBH5, ADAMTSL1, DBNL, SPG21, LACTB2, TMEM237, MAPKAPK2, TSPYL2, FGF2, SKIL, ARL2, ECM1, TRMT13, VWDE, CPE, CDC25A, TMPPE, COL1A1,
ANKFN1, TYSND1, MED10, ABHD4, NECAB2, ACAP3, DCAF6, RSF1, SCEL, HIPK1, TESC, NPTN, ZNF516, TSPAN31, CREB5, SLC25A45, RXYLT1, H1-4, TLR5, NECTIN3, L3HYPDH, CPT2, AFTPH, STXBP3, RAD51AP1,
NEDD9, DCTD, CIB1, ASH1L, PID1, MEF2A, SHARPIN, POFUT3, IFNE, PCYT1A, BROX, ZNF512, MAP3K7, TUBGCP5, COBLL1, LONRF3, TBC1D22A, HAUS2, ZNF532, MDH2, AGPAT5, SBNO2, COL5A2, EIF1AD, ATF7IP2,
NAB1, IFT56, CALN1, MYH15, SRM, TCEA2, TPP2, OTUD3, RTL4, AKT1, PPM1L, GRIPAP1, ORAI2, PCDHB6, GTF2E1, TRIM7, ZNF740, GNAI2, RNF146, MKLN1, MYT1, BTG1, SLC1A1, CSTA, C3orf38,
UTP11, GTF3A, CAMTA2, DENND2D, CYLD, ELAVL1, TMEM70, KIAA1549L, ZMYM1, DEDD, PPP4C, GFUS, TANC1, MAPKAPK5, NAIF1, FMO3, CBX7, SLC25A43, RELCH, SV2C, SLC23A3, ERCC6L, MBD1, CLN6, TSC22D3,
IGLON5, DHRS1, SRSF2, AQR, ZNF580, CTDSPL, KCTD13, ALDH1A3, NUDCD1, MED31, IARS1, DRC2, SETD6, TNFAIP6, ITGA5, SETDB2, MCUB, EXOSC8, ACOT7, NR4A1, MKRN3, SORL1, EDNRA, CTSH, PARP8,
USP42, NHP2, MACROH2A2, SERAC1, MBLAC2, SENP1, CCDC125, SPATA24, CDK5R1, SIRAL2, MSH2, NRSN2, RO60, CNOT10, ESD, ERC1, SHMT1, ZNF85, EIF5A2, CREBL2, AGBL3, CUTC, RAD1, SIX1, METRNL,
NLRP2, ZNF449, C1R, CFAP58, SSBP4, FBN2, SNF8, CDK11A, ROBO2, TMEM184B, ANXA13, COMMD9, CD47, DCUN1D1, C1QTNF6, COMMD8, TM2D2, TDP2, HIC1, GMIP, KCTD10, FBRSL1, HIF1AN, SSH1, IZUMO4,
THAP5, RITA1, USP8, SLF1, ZNF688, CRTC1, TRPC4AP, MCOLN2, LRRCC1, PRMT9, ARG2, CENPN, BANF1, DCAF7, IDO1, TRAP1, ZNF114, GAS1, ZNF670, SPART, TSR1, SLC35B4, MORC2, ITPRID2, CYP27B1,
JMY, ADPRM, SPAST, PLD2, ARNT2, ZBTB48, KBTBD4, TRIM68, OTUB1, CDKN2AIP, ELP1, CALML4, ADARB1, ARHGAP15, BMERB1, IL17RA, DNAAF5, C8orf82, POLR1C, PRKRA, GALK2, DHRS4L2, MTFMT, TASOR2, REPS1,
GPSM1, PPP2R1B, UBE3C, WDR4, TXNIP, MYORG, IL20RB, THAP6, HRH1, KCNJ8, DYNC2I1, ZG16B, TMEM117, IFNGR2, STUB1, INTS9, TRIB2, ZNF155, ARHGAP39, SLC3A2, SLX4, UNK, CEP83, TRIM24, SORBS1,
PRAG1, PSMD8, S100A14, MAPRE1, ARRDC2, LNP1, VIRMA, PRKD3, DNAH6, MRFAP1, SNCB, BSPRY, TRAFD1, LRP4, CDKL2, BRSK1, TBC1D2, CEP68, RNF130, SLC15A1, NUP107, VWA5B2, SPATA12, SMAD1, ANKMY1,
SYNE1, EOGT, HMBOX1, RUVBL2, GPRASP2, MNT, FAM110C, OGFRL1, ZNF185, RAB9A, ATP5PB, TKFC, RWDD2A, GRAMD2B, EPHA3, MYOM3, CHUK, CRY1, TCTN1, FDPS, CUL9, GSE1, MMP7, PTPRC, AGL,
PEX3, SLC6A9, RLIM, RACK1, MPG, PCED1A, DPP8, KYNU, TMEM205, MTCL1, NF2, CLNK, SNX32, TMEM42, TIPRL, ACADM, SRP19, FBXL20, SLC9B2, TNNC1, PITX2, METTL9, PC, NANOS1, SLC6A8,
CEP152, ADAM22, BCAS2, MTNAP1, CEBPZ, HOXA13, RCHY1, ZNF14, SPRING1, BEND2, WBP1L, RPRD1A, PTHLH, EIF2D, CNN2, LIN28B, HSD17B1, KCTD17, MRPS26, BABAM1, ARHGAP4, SCFD1, NEDD8, MEF2B, BMPR2,
CCNJ, CSMD2, ZNF582, CREM, TRAPPC13, AHCYL2, MEGF9, ERCC6L2, CTXN1, KEAP1, MRPL52, PARP11, OPA1, TCAF1, ZNF346, CBLB, C4orf33, VPS41, VTA1, CSNK1E, MIOS, ERV3-1, FGFR2, CEP112, PLEKHG2,
TSPAN9, CCNQ, ZNF222, POLQ, CLEC2D, MAP4K3, BRWD3, GPATCH11, SMYD4, TIMM29, KMT2A, DENND4B, KDM4B, MYOG, SPRYD4, SPRED2, ZC3H8, UBE2S, NDUFS2, C3, ADK, CCNL2, PRDM12, CLEC4G, LAMA5,
METTL21A, TCF4, RBBP4, CXXC1, SOCS5, TGS1, MLLT3, MICOS13, XPO4, RAB23, LCOR, SH3GLB2, CDT1, LETM2, USP45, SLC25A36, MDM4, SHOX2, ZIC4, SDR39U1, ZNF487, SMC1B, MEX3B, TMEM68, TRIM29,
COL4A1, PVR, COA6, ZNF263, AEN, RAC1, TMEM192, COBL, SYDE1, LBP, BTG2, DOHH, SH3TC2, KDM1B, CUEDC1, COMMD1, MED9, BCAN, ZNF557, NABP1, WDR7, PSMC5, NAA35, MAPK15, LOX,
TRIM45, SCAPER, EXD3, SAXO2, DLGAP4, SLC9A5, CGREF1, MRM3, OTX1, RAD51B, OMA1, SRF, CHRM1, BLTP2, ZNF773, DGKE, BIRC3, CDK7, AZI2, TNFRSF10A, LGALS3BP, B9D1, KMT2E, SCMH1, ULK4,
C2orf42, RXRA, DLK1, TOP3A, SCUBE2, NIPBL, NOL3, NOL9, RTKN2, KIF13B, ZNF181, ARL6, CLINT1, POLR2H, TSFM, MDM2, LILRB5, TEDC2, ZNF331, ABHD11, POLR3K, APOBEC3A, HOMER2, FAM111B, RAPGEFL1,
UBL4A, TIRAP, LBHD1, SCAF1, ACOT13, RC3H2, PXN, AKIRIN1, RHEB, BAIAP2L1, RMI1, TFDP2, ZNF236, DOK7, CSPP1, PIK3C2A, ZSCAN32, FRMD4A, TMEM182, FANCL, VMA22, C10orf55, MED7, TIA1, ABHD15,
PRR12, OSBPL8, TNC, SERPINA10, SMCO4, ZNF524, ANKRD52, DEMA1, ZBTB40, MED13L, HSPG2, POU6F1, PPP5C, SYNJ1, ROM1, RYK, ZMIZ1, PTER, SELENOO, DMKN, CDIP1, MAP3K4, GID8, KATNAL1, NPR2,
SDHAF4, MDFIC, HIVEP1, OBSL1, IGFBPL1, PIP5K1C, ABR, AKAP9, C1QC, KLHL35, WDR62, GMEB2, KMT2D, PDE9A, NUBP2, EAPP, FHL2, HNRNPLL, MFHAS1, TSPAN3, PSTPIP2, UFD1, S100A12, DLD, PDZK1IP1,
ILK, LSM8, KLC3, MSL2, SLC38A7, DGKD, LHX1, PRELID3B, CYTH3, CALHM6, PPIP5K1, RAB26, YPEL5, VANGL1, SYT17, MTREX, PTPRJ, FCHSD2, MISO1, PLD1, ERMN, FAM171B, FERMT2, SYBU, SNAI2,
AJUBA, SS18L1, MSX1, KATNA1, DNAL1, ZNF74, NUDT5, SAP18, ZNF768, DBF4B, COQ3, NACAD, SRCAP, ZFAND3, LMNA, MLF1, ZNF503, RALGAPB, MATCAP2, CRABP2, BPHL, FBXL18, GNB5, IFI44L, FARSB,
PKP2, METTL15, CCT4, DACH1, DARS2, ZNF407, CAPRIN2, PPP1CA, SUPT4H1, ATP6V0A1, ZBTB49, CHRAC1, PCOLCE2, HNMT, KDM5B, VEZT, TGFB1, EXOC6, MRPL1, NFATC2, CPNE3, PDCD6, DIP2B, SOX30, RBM47,
HEMK2, SCOC, FBXO8, CDO1, THNSL1, ASCC2, MLST8, GART, RANBP6, C9orf72, ZNF175, ID1, PTCD3, LDAH, VPS37C, HSPB8, MAPK6, LMBRD2, GPC5, UACA, NUDT13, AGTRAP, ZNF419, DNAJB5, GADD45B,
ZNF256, SNAPC2, RUNDC1, PCMTD2, PRICKLE3, DOP1A, EPB41L2, NMI, MTHFD2L, MAT2A, GYPA, FAM76B, ETNK1, SYCE1, FAM120B, JADE1, SPMIP4, SNAP23, MAGOH, NFE2L2, RP9, ERCC4, LPCAT1, MTURN, PSMD1,
LRIT3, C1GALT1, ODAM, KDM8, R3HCC1, ANAPC5, CHMP2B, SRSF9, ZNF839, RNF25, ATR, TGM2, TET1, ANO1, NDRG3, CHD6

Genes annotated directly: confidence 4, HPA (31):
ADPRS, CMTM2, CREB1, DUT, GATAD2A, GPKOW, HDAC1, HNRNPC, HNRNPM, JUN, KHSRP, LUC7L3, NASP, NONO, PDS5A, PPM1G, PPP1R8, PPP4R3B, PRPF19, QRICH1, RBM12, SAFB, SARNP, SCAF4, SFPQ,
SLTM, SMARCC1, TAF15, THRAP3, TKT, TRIM28

Genes annotated directly: confidence 3, HPA (159):
PHACTR3, RBM5, HELQ, WRNIP1, NELFA, ESF1, CRYBG2, U2AF2, KIF20A, BRD4, RALY, KIF4A, EWSR1, SNW1, DHX9, KIAA0586, PDS5B, MEF2D, SART1, SNRPC, CFAP410, RBM15B, SMTN, PROX1, RBM27,
HDGFL2, HNRNPU, FCER2, SP1, RAD23B, DNMT3A, SIK3, ING2, TMEM98, ARID1A, IRF2BPL, MCPH1, CHAMP1, SPAG7, PRCC, CDX2, HEXIM1, ZC3H18, RAMAC, MTA1, ZBTB2, DNAJC9, RARB, SCAF11, C1orf56,
RBM26, JPH4, SUGP2, JUND, NUMA1, KIF4B, EZHIP, PARN, FAM135B, API5, RBBP6, PHF20L1, GABPA, DDX5, TET2, ZNF326, SERTAD4, EYA3, CCNT1, ZNF317, WAPL, SCAF8, HNRNPK, POLM, HNRNPR,
XRCC1, BACH1, HNRNPUL1, HNRNPA0, TSLIG2, WDR27, RBM38, MORF4L1, PBX1, HBP1, GTF2I, THOC1, TAF11, MEF2C, ZNF148, ARHGEF40, GFM2, RPS6KA5, CIC, MAML1, PRPF40A, ANLN, CHTOP, YLPM1, TAB1,
SMARCC2, CRTC2, DDX42, MTA2, CPLANE2, MIER1, CWC27, ANAPC11, PHF3, SRSF7, EP300, SOX9, TICRR, SETD1A, SCRN2, RGMA, PSMD7, CNKSR3, ATF7IP, HDGF, RECQL, SUPT5H, RAD21, C9orf78, ADNP,
PPIL4, CTBP1, THAP4, SMCR8, PPHLN1, AKAP8L, PWWP2B, MCM2, MCRS1, BARHL2, QKI, LTV1, CCDC12, NPAT, INTS12, PRPF4, IRF2, CBLL1, ARGLU1, MCM4, CWC25, NACC1, MSL1, FIP1L1, BCLAF1,
RSBN1L, XPO5, SRSF6, FNDC1, NCBP2, FGFR4, SERTAD2, PPP1R13B, ABL1

Genes annotated directly: confidence 5, HPA (5):
- KHDRBS1 (KH RNA binding domain containing, signal transduction associated 1)
- RPA2 (replication protein A2)
- SF3A1 (splicing factor 3a subunit 1)
- SON (SON DNA and RNA binding protein)
- SRRM1 (serine and arginine repetitive matrix 1)
